Organism: Homo sapiens
Source: Harmonizome dataset DisGeNET Gene-Disease Associations
Set type: disease
Association: gene-disease associations curated from genetic association studies
Measurement: genetic association by data aggregation from genome-wide association and other genetic association studies

Genes (749):
BSG, POTEF, CLEC11A, SPO11, RAB7B, PINK1, ASIP, KIR2DS1, SAFB, PKLR, PNP, IL6, POMC, HAMP, TFRC, GSR, LPAR3, SLURP1, TRAP, TLR9, PCSK9, CRP, HK1, HLA-DRB1, ADORA2A,
FBN1, IL2, RNF19A, PPARG, IL22RA2, RABEPK, BCL2, PUM3, SLC16A1, TAC1, GPR42, IL18, ARHGEF5, PLP1, SLCO1B1, NLRP1, HBE1, DENND2B, AGRP, ACACA, POLD4, CD28, CSMD1, EIF4G2, PDXP,
HSPA9, KCNG1, ZNF536, CD274, ANXA2, ANK1, DLC1, HLA-A, ADA, CBX5, SPATA3, ARL6IP5, GSTT1, LMAN1, IFNA1, EIF5, EIF5AL1, GPRC6A, NLRP12, MTHFR, IL22, EGF, SLCO2B1, SET, LANCL1,
GTF2H4, S1PR3, PSMD7, LAIR1, CSH1, TAP1, CYC1, HM13, PHGDH, CASP3, CCL4L1, PTPRU, ZNRD2, HBG2, BRS3, QRSL1, SGCG, MAP6, FCGR2A, CPB1, GPT, IFNAR2, TPPP, COIL, IL13,
IFIH1, NUDT2, H6PD, IRF1, BTNL2, SORT1, MMP1, REG1A, CCL2, VCP, NFYA, MAP2, TLR5, PPP1R2C, ADIRF, CDK1, KRT13, ADAMTS13, MRGPRX3, ACTG1, CCR5, MPPE1, CYP2C19, HSD11B1, SMIM10L2A,
UGT1A9, MT-CO1, SSTR4, FBXW7, ADGRE1, CS, EMP1, TNFSF13B, ORC1, CXCR3, CYP2D6, IL12RB1, SLC2A1, DHODH, TIMELESS, CD9, OR10A4, NT5C2, HLA-C, PARS2, PRKAA2, HDAC9, FCN2, RAB39B, PRSS1,
DSTN, NRSN1, PPIG, CAST, ERAP1, CDK5R1, ADRA2B, TCN2, CRYZ, CSH2, DEFB4A, IL7, ITGA2B, CISH, PRKG1, NCR3, HPSE, CTSL, IL23R, VPS51, TOLLIP, IL9, SELE, MT-CYB, GPX1,
IFNA13, NCF1, LEO1, FLT3LG, ITGAX, SPP1, PROC, LGALS2, CLDN5, TICAM2, GEM, GLO1, TIRAP, ACE, MBL2, TNFRSF1A, CMC2, IL10RA, CR1, CBS, PTPMT1, SEPTIN9, TREML4, ABCB6, HBA2,
ELF4, ANPEP, MECP2, OMD, DHX9, P2RX7, TXN, ADH1B, APC, SPG7, AIMP2, TTR, LAG3, NQO2, ATG5, TGFB1, TNF, IL2RA, DHPS, CTLA4, IRAK4, CLOCK, HSPB3, MMP26, POMGNT2,
IDE, ARTN, A1CF, PRKAR1A, TADA1, IFI27, HMOX1, HAP1, CCNI, NOS1, STAT6, CNTF, GZMB, ZNF804A, KIR2DL3, ELK4, CHI3L1, HPGD, TNFRSF1B, TMPRSS11D, SPPL3, CXCL9, MEFV, UBE2K, TRIM13,
IL33, ACKR1, ADSL, NOS3, CREM, YWHAE, CXCL11, CAT, GSTM1, MIF, SLC44A4, ACTBL2, SLCO1A2, BACH2, ABO, SLCO6A1, FOXP3, CD160, CARD16, EDN1, DCTN6, TTPA, HLA-G, ANXA7, SPINK5,
CTSC, IL1B, KLHL3, TLR6, PGLS, PSMB9, TPT1, CFDP1, PSMC5, BEND3, GSTP1, ABCB1, CHP1, MCAT, ISYNA1, ITPA, TUBA1B, FHL5, AKR1A1, BDNF, VWF, OR51B5, CD69, ASPM, RBP2,
IL4R, TEP1, LMLN, CYP2C8, MAF, PRRC2A, CA14, ARHGEF2, NFKB2, IFNA2, EPO, RAB14, TREML1, MST1, IL1RN, ICAM1, MAL, CD163, EBI3, IL23A, GEMIN4, PROCR, RNF34, TP53, CD1D,
FECH, TADA2A, BAX, LOC101929726, METAP2, COL18A1, CXADR, MVD, MSMB, PTGS2, SOD1, CFC1, NSFL1C, GDF1, ADRB2, COQ2, SLC25A21, DNAJB1, HDGFL2, GPR151, CFH, ENO2, SMARCB1, DDT, FCGR3A,
ROPN1L, GRK5, PF4, TRAF3IP2, RPSA, HBB, IL1R1, KNG1, SLC11A1, USP1, ERFE, IL12A, SERPIND1, CD40, HPR, SEMA3C, ANGPT2, IL7R, ZBTB16, PDCD1, AQP4, PRKAA1, TNFRSF11A, CCL1, CXCR4,
CD68, ACP1, GYPB, LOC102724560, OXER1, KIR2DS5, CERS1, G6PD, SETD2, FAS, AHR, MXD1, TP63, GNAS, PECAM1, DHFR, IFNB1, NT5C3A, IGF1, UBL4A, TLR3, PTPRC, TMPRSS13, HTN3, NR1I3,
TNFRSF14, CEL, AFP, CHIT1, KIR3DL1, CDCA5, FCGR2C, CDH13, HLA-B, IFNAR1, CD55, IFNG, EGR3, PGD, ABCG2, DDX39B, NOS2, CCL18, AGT, LTA, SLC6A7, GCHFR, EDNRA, LDLR, THBD,
CD81, PDXK, CSF1R, MRGPRX1, HSPA1A, CARTPT, FAM53B, ALOX5, FLT1, ASPA, NANP, MCCC1, VEGFA, PGAM1, KLHL1, MARCHF1, TLR1, HMGB1, STING1, MAPK14, RECQL4, EHD1, FYB1, GSTK1, SPAG6,
BMS1, CCL5, FZD4, MT-CO3, KIR3DL2, PPP1R1A, RAB7A, ODC1, ISG20, CXCR6, FANCD2, SMN1, POFUT2, LUC7L, ANXA4, NLRP3, CASR, PGM1, CLU, IDO1, CCL3L1, IL1A, SPINK1, SLC67A1, STK24,
ATP2B4, MYLK4, CFL1, SGSM3, DBP, ENOSF1, CSF1, PIEZO1, TNFRSF18, PSMD9, MYD88, ACOT7, PSEN1, WDHD1, IL15, PRDX5, ITGAM, TBK1, CCL3, HPGDS, NBEAL2, VNN1, SSR2, HBA1, LEPR,
ICOS, SOD3, FBN2, ARMH1, CD27, SLC25A3, PSIP1, NEK2, TIMD4, RNPS1, AMBP, HGF, ITGAL, RBM45, TBC1D9, POLD1, ABCC2, GYPA, FDPS, KIR3DS1, ATR, LPAR2, CYP3A4, KIR2DL2, GSTM2,
LBR, CYBB, MCF2, IARS1, TRIM5, GOLPH3, SPTA1, EIF5A, HSPA1B, CD14, CASZ1, MNAT1, PTPRH, ACKR3, LTBR, RCAN1, IGFBP1, GGPS1, LCN2, HPRT1, LGR6, TREM1, LTB, BRCA2, FCGR2B,
TMED7-TICAM2, DHX16, ACD, ZBTB7B, SLC12A4, ARR3, SLC4A1, MT-CO2, TMED9, HLA-DOA, CX3CL1, TRPC1, TLR2, HNF1A, ADRA1A, MAPK1, GPI, IL17F, ACTB, SEPTIN4, XPO1, ADAM17, RTN3, ATAD1, POLE4,
OR51F1, ITGB2, PANX1, CIB1, TPH1, VNN2, TLR4, ACE2, ARMC9, KDR, FGF23, EBNA1BP2, NALF1, DNMT1, CYP1A2, MRGPRX4, SERPINA3, FCGR3B, PSAP, HBG1, BATF3, PSMD2, TLR7, PEX19, IL17A,
CCL4L2, HP, SMIM10L2B, APCDD1, APOE, HAVCR2, CCL22, DCPS, CNTNAP1, CXCL8, GYPE, CPQ, PLEK, THBS1, PROM1, FMN1, STK3, ING1, IRF7, IL18R1, MMP9, GYPC, INSRR, ATN1, CCL4,
MPO, GABPA, TGFB2, TYMS, AMPD1, F3, CCR4, KAT5, CD19, ACHE, MAPT, TPO, ADCY9, FKBP4, GSN, ADA2, HPX, ACTG2, PRKAB1, CD47, CR2, ENTPD1, IL4, TLR8, COX8A,
CD300LF, SDC1, SEA, FOSL1, ILF3, TNFRSF11B, SCLT1, RHOF, MCPH1, HIF1A, IL21, DECR1, UMPS, APOBEC3B, CD1B, LSAMP, RPS19, DNAH8, POLDIP2, CDC25C, MYC, IL17RE, FUT9, IL12B, RBM25,
VDR, TMED2, MASP2, SLC22A1, WASHC1, SMN2, IL10, POU2F1, CGAS, LOC105375355, AICDA, FH, CD36, KARS1, HAVCR1, ALB, IL5, SPHK1, CYP2B6, B3GAT1, LIMK1, IL17RA, RNASE3, HSP90AA1, CXCL10,
SLC17A5, FOXO3, CD1E, AQP3, DEFB4B, PI3, CLDN4, CXCL5, PTHLH, GAPDH, TRPV1, PRDM1, TYRP1, ERCC8, MIP, EPHA2, AKAP13, CRK, CD40LG, RANBP2, AIM2, NFE2L2, POTEM, GRAP2, PDCD1LG2,
UBD, IL3, CD1C, LAMP3, CD34, HSPA4, HSPA14, IFNGR1, MLC1, GTF3A, ABCA1, GNLY, ANXA1, AHSA1, ABCB9, CYP4F3, C3, SYCE1L, MOGS, DNAJC5, MAP2K1, CASP1, ABCG4, TMED7

Gene list: Malaria
A protozoan disease caused in humans by four species of the PLASMODIUM genus: PLASMODIUM FALCIPARUM; PLASMODIUM VIVAX; PLASMODIUM OVALE; and PLASMODIUM MALARIAE; and transmitted by the bite of an infected female mosquito of the genus ANOPHELES. Malaria is endemic in parts of Asia, Africa, Central and South America, Oceania, and certain Caribbean islands. It is characterized by extreme exhaustion associated with paroxysms of high FEVER; SWEATING; shaking CHILLS; and ANEMIA. Malaria in ANIMALS is caused by other species of plasmodia.. Malaria is a parasitic disease characterized as a vector-borne arthropod infectious acute or chronic disease caused by the presence of sporozoan parasites of the genus Plasmodium in the red blood cells, transmitted from an infected to an uninfected individual by the bite of anopheline mosquitoes, and characterized by periodic attacks of chills and fever that coincide with mass destruction of blood cells and the release of toxic substances by the parasite at the end of each reproductive cycle. Occurrance is widespread in tropical and subtropical regions, including parts of the Americas, Asia, and Africa.|A protozoan infection caused by the genus Plasmodium. There are four species of Plasmodium that can infect humans: Plasmodium falciparum, vivax, ovale, and malariae. It is transmitted to humans by infected mosquitoes. Signs and symptoms include paroxysmal high fever, sweating, chills, and anemia.|An Aconoidasida infectious disease characterized as a vector-borne infectious disease caused by the presence of protozoan parasites of the genus Plasmodium in the red blood cells, transmitted from an infected to an uninfected individual by the bite of anopheline mosquitoes, and characterized by periodic attacks of chills and fever that coincide with mass destruction of blood cells and the release of toxic substances by the parasite at the end of each reproductive cycle. (Experimental Factor Ontology, EFO_0001068)
Link: https://www.disgenet.org/browser/0/1/0/C0747820
